Organism: Homo sapiens
Source: DisGeNET, all sources
Class: Disease or Syndrome

Score 0.1 to 0.3 (10):
THAP1, TUBB4A, GNAL, COL6A3, FTL, GNAS, PRKRA, STX16, KMT2B, KCTD17

Score below 0.1, mostly text-mined (7):
- TOR1A (torsin family 1 member A)
- DRD1 (dopamine receptor D1)
- PDGFB (platelet derived growth factor subunit B)
- PPP2R2B (protein phosphatase 2 regulatory subunit Bbeta)
- TUBB3 (tubulin beta 3 class III)
- PART1 (prostate androgen-regulated transcript 1)
- PRRT2 (proline rich transmembrane protein 2)

Disease: Laryngeal dystonia
UMLS: C1963946
